Glutamate Metabolism
Homo sapiens, PathWhiz, Enrichment Map gene sets

Identifier: PW000003

Genes (22):
- ABAT (4-aminobutyrate aminotransferase)
- ALDH4A1 (aldehyde dehydrogenase 4 family member A1)
- ALDH5A1 (aldehyde dehydrogenase 5 family member A1)
- CAD (carbamoyl-phosphate synthetase 2, aspartate transcarbamylase, and dihydroorotase)
- CPS1 (carbamoyl-phosphate synthase 1)
- EARS2 (glutamyl-tRNA synthetase 2, mitochondrial)
- GAD1 (glutamate decarboxylase 1)
- GCLC (glutamate-cysteine ligase catalytic subunit)
- GCLM (glutamate-cysteine ligase modifier subunit)
- GFPT1 (glutamine--fructose-6-phosphate transaminase 1)
- GLS2 (glutaminase 2)
- GLUD1 (glutamate dehydrogenase 1)
- GLUL (glutamate-ammonia ligase)
- GMPS (guanosine monophosphate synthase)
- GNPNAT1 (glucosamine-phosphate N-acetyltransferase 1)
- GOT2 (glutamic-oxaloacetic transaminase 2)
- GPT (glutamic--pyruvic transaminase)
- GSR (glutathione-disulfide reductase)
- GSS (glutathione synthetase)
- NAGK (N-acetylglucosamine kinase)
- PPAT (phosphoribosyl pyrophosphate amidotransferase)
- QARS1 (glutaminyl-tRNA synthetase 1)
